GO term: establishment of neuroblast polarity
Species: Mus musculus
Database: Gene Ontology annotations
Description: The specification and formation of the apicobasal polarity of a neuroblast cell, a progenitor of the central nervous system.
Identifier: GO:0045200
Synonyms: establishment of neuroblast cell polarity
Parent terms: is a establishment of cell polarity; is a establishment or maintenance of neuroblast polarity
Aspect: biological process
Evidence codes: IMP mutant phenotype; ISO sequence orthology; ISS sequence or structural similarity

Genes annotated directly (3):
- Fgf13 (fibroblast growth factor 13): involved in, IMP PMID:22726441
- Dock7 (dedicator of cytokinesis 7): involved in, ISO
- Rab10 (RAB10, member RAS oncogene family): involved in, ISS; ISO

Shown not to apply (1):
- Fgf13 : involved in, IMP PMID:22726441
